microRNA set: alpha-beta T cell lineage commitment (GO:0002363)
Species: Mus musculus
Database: miEAA, GO Annotations indirect mature

microRNAs (4):
- mmu-miR-124-3p
- mmu-miR-133a-3p
- mmu-miR-31-5p
- mmu-miR-155-5p
